Circumferential skin creases on extremities
Homo sapiens, Human Phenotype Ontology gene annotations

Ringed creases of the skin of the extremities related to folding of excess skin.

Identifier: HP:0034400
Parent terms: is a Localized skin lesion

Genes with this phenotype in their diseases (2):
- MAPRE2 (microtubule associated protein RP/EB family member 2): skin creases, congenital symmetric circumferential, 2 (OMIM:616734, 4/4)
- TUBB (tubulin beta class I): skin creases, congenital symmetric circumferential, 1 (OMIM:156610, 3/3)
